GO term: prevention of polyspermy
Species: Xenopus laevis
Database: Gene Ontology annotations
Description: The negative regulation of fertilization process that takes place as part of egg activation, ensuring that only a single sperm fertilizes the egg.
Identifier: GO:0060468
Synonyms: negative regulation of fertilization involved in egg activation; polyspermy block
Parent terms: is a negative regulation of fertilization; part of egg activation
Aspect: biological process
Evidence codes: IPI physical interaction

Genes annotated directly (1):
- zp2.L (zzona pellucida glycoprotein 2 L homeolog): involved in, IPI PMID:38490181
